GO term: morphogenesis of an epithelial sheet
Species: Drosophila melanogaster
Database: Gene Ontology annotations
Description: The process in which the anatomical structures of an epithelial sheet are generated and organized. An epithelial sheet is a flat surface consisting of closely packed epithelial cells.
Identifier: GO:0002011
Parent terms: is a morphogenesis of an epithelium
Child terms with annotated genes: epiboly (12)
Aspect: biological process
Evidence codes: IBA biological aspect of ancestor; IMP mutant phenotype

Genes annotated directly (3):
- hpo (hippo): involved in, IMP PMID:16923395
- sdt (stardust): involved in, IBA
- yki (yorkie): involved in, IMP PMID:16923395

Further genes annotated to more specific terms (12):
lic, Arp3, SCAR, Arp2, Fhos, mask, Ras85D, CkIalpha, Pvr, bsk, Pvf1, Akt
